Arvicanthis niloticus: curated Gene Ontology annotations
Source: UniProt-GOA
Evidence codes: ISS sequence or structural similarity

N-terminal protein amino acid acetylation (biological process, GO:0006474)
- AA-NAT (Serotonin N-acetyltransferase): involved in, ISS

cellular response to cAMP (biological process, GO:0071320)
- AA-NAT: involved in, ISS

circadian rhythm (biological process, GO:0007623)
- AA-NAT: involved in, ISS

melanosome organization (biological process, GO:0032438)
- Apoe (Apolipoprotein E): involved in, ISS

melatonin biosynthetic process (biological process, GO:0030187)
- AA-NAT: involved in, ISS

extracellular exosome (cellular component, GO:0070062)
- Apoe: located in, ISS

extracellular region (cellular component, GO:0005576)
- Apoe: located in, ISS

extracellular vesicle (cellular component, GO:1903561)
- Apoe: located in, ISS

multivesicular body, internal vesicle (cellular component, GO:0097487)
- Apoe: located in, ISS

perinuclear region of cytoplasm (cellular component, GO:0048471)
- AA-NAT: located in, ISS

aralkylamine N-acetyltransferase activity (molecular function, GO:0004059)
- AA-NAT: enables, ISS
